Oligodendrocytes, Head
Mus musculus, singleCellBase

Papers: Spatiotemporal single-cell analysis of gene expression in the Mouse suprachiasmatic nucleus
Tissue: Head

Markers, PMID 32066983 (1):
- Plp1 (proteolipid protein (myelin) 1)
